Organism: Homo sapiens
Source: Enrichr library Tabula Sapiens
Set type: marker genes of a cell type
Resource: https://tabula-sapiens-portal.ds.czbiohub.org/

Genes (100):
- RPL36 (ribosomal protein L36)
- RPS8 (ribosomal protein S8)
- SOX4 (SRY-box transcription factor 4)
- RPL37 (ribosomal protein L37)
- MT-CYB (mitochondrially encoded cytochrome b)
- PTMA (prothymosin alpha)
- RPS23 (ribosomal protein S23)
- TPT1 (tumor protein, translationally-controlled 1)
- RPS15 (ribosomal protein S15)
- ATP5F1E (ATP synthase F1 subunit epsilon)
- RPL29 (ribosomal protein L29)
- RPL41 (ribosomal protein L41)
- MT-ND4 (mitochondrially encoded NADH dehydrogenase 4)
- RPS5 (ribosomal protein S5)
- RPL34 (ribosomal protein L34)
- MT-ND3 (mitochondrially encoded NADH dehydrogenase 3)
- AREG (amphiregulin)
- RPL35 (ribosomal protein L35)
- RPL39 (ribosomal protein L39)
- ZFP36 (ZFP36 zinc finger CCCH-type)
- RPS21 (ribosomal protein S21)
- RPL5 (ribosomal protein L5)
- RPL18A (ribosomal protein L18a)
- RPS20 (ribosomal protein S20)
- MT-ND2 (mitochondrially encoded NADH dehydrogenase 2)
- RPSA (ribosomal protein SA)
- RPS3A (ribosomal protein S3A)
- RPL9 (ribosomal protein L9)
- FAU (FAU ubiquitin like and ribosomal protein S30 fusion)
- H3-3B (H3.3 histone B)
- RPS27 (ribosomal protein S27)
- RPL28 (ribosomal protein L28)
- RPL26 (ribosomal protein L26)
- MT-CO1 (mitochondrially encoded cytochrome c oxidase I)
- HERPUD1 (homocysteine inducible ER protein with ubiquitin like domain 1)
- RPS6 (ribosomal protein S6)
- RPL12 (ribosomal protein L12)
- RPS7 (ribosomal protein S7)
- RPL7A (ribosomal protein L7a)
- RPS18 (ribosomal protein S18)
- MT-ND1 (mitochondrially encoded NADH dehydrogenase 1)
- NACA (nascent polypeptide associated complex subunit alpha)
- MT-ATP6 (mitochondrially encoded ATP synthase 6)
- RPL27A (ribosomal protein L27a)
- RPS11 (ribosomal protein S11)
- RPL30 (ribosomal protein L30)
- RPS24 (ribosomal protein S24)
- RPL15 (ribosomal protein L15)
- ID2 (inhibitor of DNA binding 2)
- RPS4X (ribosomal protein S4 X-linked)
- MT-CO3 (mitochondrially encoded cytochrome c oxidase III)
- RPS29 (ribosomal protein S29)
- RPS19 (ribosomal protein S19)
- RPL23A (ribosomal protein L23a)
- RACK1 (receptor for activated C kinase 1)
- RPL10A (ribosomal protein L10a)
- GPX1 (glutathione peroxidase 1)
- RPL14 (ribosomal protein L14)
- FTH1 (ferritin heavy chain 1)
- B2M (beta-2-microglobulin)
- RPL13A (ribosomal protein L13a)
- RPL18 (ribosomal protein L18)
- FOS (Fos proto-oncogene, AP-1 transcription factor subunit)
- RPS14 (ribosomal protein S14)
- CD74 (CD74 molecule)
- ACTG1 (actin gamma 1)
- RPLP2 (ribosomal protein lateral stalk subunit P2)
- RPS27A (ribosomal protein S27a)
- RPLP0 (ribosomal protein lateral stalk subunit P0)
- RPL11 (ribosomal protein L11)
- NFKBIA (NFKB inhibitor alpha)
- UBA52 (ubiquitin A-52 residue ribosomal protein fusion product 1)
- HLA-A (major histocompatibility complex, class I, A)
- RPS13 (ribosomal protein S13)
- S100B (S100 calcium binding protein B)
- HLA-DPA1 (major histocompatibility complex, class II, DP alpha 1)
- TMSB10 (thymosin beta 10)
- FTL (ferritin light chain)
- RPS28 (ribosomal protein S28)
- EEF1A1 (eukaryotic translation elongation factor 1 alpha 1)
- TMSB4X (thymosin beta 4 X-linked)
- RPS9 (ribosomal protein S9)
- RPL19 (ribosomal protein L19)
- RPS16 (ribosomal protein S16)
- GSTP1 (glutathione S-transferase pi 1)
- H3-3A (H3.3 histone A)
- RPL37A (ribosomal protein L37a)
- RPLP1 (ribosomal protein lateral stalk subunit P1)
- RPS15A (ribosomal protein S15a)
- RPS2 (ribosomal protein S2)
- MT-CO2 (mitochondrially encoded cytochrome c oxidase II)
- RPL8 (ribosomal protein L8)
- RPL21 (ribosomal protein L21)
- RPL32 (ribosomal protein L32)
- RPL6 (ribosomal protein L6)
- HLA-DRA (major histocompatibility complex, class II, DR alpha)
- RPS3 (ribosomal protein S3)
- RPL3 (ribosomal protein L3)
- RPL35A (ribosomal protein L35a)
- CALM2 (calmodulin 2)

Gene list: Lymph Node-hematopoietic Stem Cell
